pedunculus of larval mushroom body
Drosophila melanogaster, FlyBase phenotype annotations (phenotypic class, or the anatomical structure affected)

Pedunculus of the larval mushroom body.

Identifier: FBbt:00110187
Synonyms: larval peduncle; MB-P1
Parent terms: is a mushroom body pedunculus; part of embryonic/larval mushroom body

Genes whose perturbation gives this phenotype (3):
- Atg1 (Autophagy-related 1): Atg1<3> (somatic clone, third instar larval stage) PMID:21589871
- Klc (Kinesin light chain): Klc<8ex94> (somatic clone, third instar larval stage) PMID:21589871
- Ptp69D (Protein tyrosine phosphatase 69D): Ptp69D<18> PMID:18356078
